# cystic fibrosis

Organism: Homo sapiens
Source: DISEASES (Jensen lab), knowledge channel; confidence from 1 to 5

A syndrome that is characterized by the buildup of thick, sticky mucus that can damage many organs.

Genes annotated directly (3):
- CFTR (CF transmembrane conductance regulator): confidence 5, MedlinePlus
- SAA1 (serum amyloid A1): confidence 4, AmyCo
- SAA2 (serum amyloid A2): confidence 4, AmyCo

Identifier: DOID:1485
Synonyms: CF; CFM1; cystic fibrosis of pancreas; fibrocystic disease of pancreas; mucoviscidosis; pancreas fibrocystic disease
Parent terms: is a autosomal recessive disease; is a syndrome; is a pancreas disease; is a intestinal obstruction; is a lung disease; is a Infant, Newborn, Diseases
